Organism: Rattus norvegicus
Source: Alliance of Genome Resources disease annotations
Evidence codes: IEA electronic annotation; IMP mutant phenotype

Associated genes (3):
- Nos3 (nitric oxide synthase 3): marker via orthology, IEA based on NOS3 (Hsa)
- Tac1 (tachykinin, precursor 1): implicated, IMP PMID:18420958
- Tacr1 (tachykinin receptor 1): implicated, IMP PMID:18420958

Further genes annotated to more specific terms (5):
Bdnf, Lbx1, Myo1h, Phox2b, Tlx3

Disease: central sleep apnea
A sleep apnea that is characterized by a malfunction of the basic neurological controls for breathing rate and the failure to give the signal to inhale, causing the individual to miss one or more cycles of breathing.
Identifier: DOID:9220
Synonyms: central alveolar hypoventilation; central alveolar hypoventilations; Central Alveolar Hypoventilation Syndrome; Central Apnea; central apneas; Central Sleep Apneas
Parent terms: is a sleep apnea
Child terms with annotated genes: congenital central hypoventilation syndrome (5)
